Organism: Homo sapiens
Source: DSigDB
Evidence: ChEMBL activity

Targets (1):
- TOP2A (DNA topoisomerase II alpha)

Compound: Lupeol
